ctps2
Homo sapiens, Harmonizome dataset GeneRIF Biological Term Annotations

CTP synthase 2. The protein encoded by this gene catalyzes the formation of CTP from UTP with the concomitant deamination of glutamine to glutamate. This protein is the rate-limiting enzyme in the synthesis of cytosine nucleotides, which play an important role in various metabolic processes and provide the precursors necessary for the synthesis of RNA and DNA. Cancer cells that exhibit increased cell proliferation also exhibit an increased activity of this encoded protein. Thus, this protein is an attractive target for selective chemotherapy. Alternative splicing results in multiple transcript variants. [provided by RefSeq, Aug 2013] (NCBI Entrez Gene Database, 56474)

Set type: biological term
Association: gene-biological term associations from literature-supported statements describing functions of genes
Measurement: association by literature curation

Genes (2):
CTPS1 CTPS2
